Phenotype: Hyperactive deep tendon reflexes
Species: Homo sapiens
Database: Human Phenotype Ontology gene annotations
Identifier: HP:0006801
Parent terms: is a Hyperreflexia

Genes with this phenotype in their diseases (29):
- MECP2 (methyl-CpG binding protein 2): X-linked intellectual disability-psychosis-macroorchidism syndrome (ORPHA:3077, very frequent)
- SLC2A1 (solute carrier family 2 member 1): Paroxysmal exertion-induced dyskinesia (ORPHA:98811, frequent)
- PRPS1 (phosphoribosyl pyrophosphate synthetase 1): X-linked intellectual disability-limb spasticity-retinal dystrophy-arginine vasopressin deficiency (ORPHA:423479, frequent)
- ATP6AP2 (ATPase H+ transporting accessory protein 2): X-linked parkinsonism-spasticity syndrome (ORPHA:363654, frequent)
- SDHB (succinate dehydrogenase complex iron sulfur subunit B): Isolated succinate-CoQ reductase deficiency (ORPHA:3208, frequent)
- PMP22 (peripheral myelin protein 22): Charcot-Marie-Tooth disease type 1A (ORPHA:101081, very rare)
- ATXN2 (ataxin 2): Spinocerebellar ataxia type 2 (ORPHA:98756, occasional)
- SDHD (succinate dehydrogenase complex subunit D): Isolated succinate-CoQ reductase deficiency (ORPHA:3208, frequent)
- RETREG1 (reticulophagy regulator 1): neuropathy, hereditary sensory and autonomic, type 2B (OMIM:613115, 4/4)
- PRSS12 (serine protease 12): intellectual developmental disorder, autosomal recessive 1 (OMIM:249500)
- SDHA (succinate dehydrogenase complex flavoprotein subunit A): Isolated succinate-CoQ reductase deficiency (ORPHA:3208, frequent)
- SDHAF1 (succinate dehydrogenase complex assembly factor 1): Isolated succinate-CoQ reductase deficiency (ORPHA:3208, frequent)
- TIMM8A (translocase of inner mitochondrial membrane 8A): Mohr-Tranebjaerg syndrome (ORPHA:52368, frequent)
- DNM1L (dynamin 1L): DNM1L-related encephalopathy due to mitochondrial and peroxisomal fission defect (ORPHA:330050, occasional)
- UROC1 (urocanate hydratase 1): Urocanic aciduria (ORPHA:210128, very frequent)
- SAMD9L (sterile alpha motif domain containing 9 like): ataxia-pancytopenia syndrome (OMIM:159550)
- MRE11 (MRE11 double strand break repair nuclease): Ataxia-telangiectasia-like disorder (ORPHA:251347, occasional)
- KCNC3 (potassium voltage-gated channel subfamily C member 3): Spinocerebellar ataxia type 13 (ORPHA:98768, occasional)
- PRRT2 (proline rich transmembrane protein 2): Paroxysmal exertion-induced dyskinesia (ORPHA:98811, frequent)
- ATXN1 (ataxin 1): Spinocerebellar ataxia type 1 (ORPHA:98755, occasional)
- ALDH3A2 (aldehyde dehydrogenase 3 family member A2): Sjögren-Larsson syndrome (ORPHA:816, occasional)
- MAB21L1 (mab-21 like 1): cerebellar, ocular, craniofacial, and genital syndrome (OMIM:618479)
- TANGO2 (transport and golgi organization 2 homolog): recurrent metabolic encephalomyopathic crises-rhabdomyolysis-cardiac arrhythmia-intellectual disability syndrome (OMIM:616878)
- GJA1 (gap junction protein alpha 1): oculodentodigital dysplasia (OMIM:164200)
- BEAN1 (brain expressed associated with NEDD4 1): Spinocerebellar ataxia type 31 (ORPHA:217012, occasional)
- STUB1 (STIP1 homology and U-box containing protein 1): Autosomal recessive cerebellar ataxia due to STUB1 deficiency (ORPHA:412057, occasional)
- PRNP (prion protein (Kanno blood group)): Huntington disease-like 1 (ORPHA:157941, occasional)
- GALC (galactosylceramidase): Krabbe disease (OMIM:245200); Adult Krabbe disease (ORPHA:206448, frequent)
- SMG9 (SMG9 nonsense mediated mRNA decay factor): heart and brain malformation syndrome (OMIM:616920)
